Organism: Danio rerio
Source: Alliance of Genome Resources disease annotations
Evidence codes: IEA electronic annotation

Associated genes (3):
- cript (CXXC repeat containing interactor of PDZ3 domain): implicated via orthology, IEA based on CRIPT (Hsa)
- recql4 (RecQ helicase-like 4): implicated via orthology, IEA based on RECQL4 (Hsa), Recql4 (Mmu)
- anapc1 (anaphase promoting complex subunit 1): implicated via orthology, IEA based on ANAPC1 (Hsa)

Disease: Rothmund-Thomson syndrome
A skin disease characterized by poikiloderma, congenital bone defects, and an increased risk of osteosarcoma in childhood and skin cancer later in life that has material basis in homozygous or compound heterozygous mutation in the DNA helicase gene RECQL4 on chromosome 8q24.
Identifier: DOID:2732
Synonyms: congenital poikiloderma; poikiloderma congenitale; poikiloderma congenitale of Rothmund-Thomson; poikiloderma congenitales; poikiloderma of Rothmund Thomson; Rothmund-Thomson poikiloderma
Parent terms: is a syndrome; is a Skin Abnormalities; is a Infant, Newborn, Diseases; is a Genetic Skin Diseases; is a DNA Repair-Deficiency Disorders
Child terms with annotated genes: rapadilino syndrome (1)
